Organism: Homo sapiens
Source: Enrichr library PFOCR Pathways 2023
Set type: genes read from a pathway figure of a published paper
Resource: https://pfocr.wikipathways.org/

Genes (23):
ACLY CASP10 CCL20 CFLAR CSF3R CXCL1 CXCL2 FAS GLO1 IDH3A INHBB IRAK3 MDH1 MDH2 MZF1 NFKB1 NFKB2 PDHB RELA STAT2 TNF TNFRSF10C TRA

Gene set: PMC3103499 F3
Study: PMC3103499
